# GOBP_FEMALE_SEX_DIFFERENTIATION

Organism: Mus musculus
Source: MSigDB 2026.2.Mm, GO biological process

female sex differentiation

Members (181):
Abcb1a Abcb1b Abcg2 Adamts1 Adcyap1 Adrm1 Afp Agt Ahr Akap8 Amh Amhr2 Angpt1 Areg Arid5b Arrb1 Arrb2 Atm Axl Bak1 Bax Bcas2 Bcl2 Bcl2l1 Bmp4
Bmpr1b Brca2 Casp2 Casp3 Ccdc182 Cebpb Chd7 Col9a3 Csmd1 Ctnna1 Cyp19a1 Dach1 Dach2 Dmc1 Dmrta1 Edn2 Eif2b2 Eif2b4 Eif2b5 Ereg Ermp1 Esr1 Esr2 Fanca Fancb
Fance Fancf Fancg Fgf10 Fgf7 Foxc1 Foxl2 Foxo3 Fshb Fshr Fst Fzd4 Gas2 Gdf9 Gnrh1 Gpr149 Grk2 Hyal3 Idh1 Immp2l Inha Inhba Inhbb Insr Irf2bpl
Kdr Kit Kitl Lep Lfng Lhb Lhcgr Lhfpl2 Lhx1 Lhx8 Lhx9 Lrp2 Lsm14b Med1 Mertk Mfn2 Mir135a-1 Mir135a-2 Mir138-1 Mir138-2 Mir182 Mir183 Mir471 Mir672 Mir741
Mir742 Mir743 Mir878 Mir880 Mir881 Mir96 Mmp14 Mmp19 Mmp2 Msh4 Myh9 Ncoa3 Nefh Nell2 Nobox Nos3 Notch1 Nppc Npr2 Nr2f2 Nr5a1 Nr5a2 Nrip1 Nup107 Nupr1
Oas1d Pcyt1b Pde4d Pdgfra Pgr Phb1 Phb2 Pla2g4a Plekha1 Ptger4 Ptprn Ptx3 Qsox2 Rac1 Rbp4 Retn Runx1 Scaper Schip1 Serpine1 Sfrp1 Sgpl1 Sirt1 Slit2 Slit3
Smad4 Sod1 Sohlh1 Sohlh2 Spo11 Sprr2d Src Srd5a2 Stat5a Stat5b Stra6 Tacr3 Taf4 Tbx3 Tgfb1 Tiparp Tnfaip6 Trp63 Tyro3 Ubb Ube3a Umodl1 Vegfa Vgf Wnt4
Wnt5a Wt1 Zfp830 Zfpm2 Zfx Zp3

Exact source: GO:0046660
